Gene set: Calcium-activated potassium channels
Species: Homo sapiens
Database: Enrichr library BioPlanet 2019
Set type: genes taking part in a curated pathway
Resource: https://tripod.nih.gov/bioplanet/

Genes (9):
- KCNMA1 (potassium calcium-activated channel subfamily M alpha 1)
- KCNMB1 (potassium calcium-activated channel subfamily M regulatory beta subunit 1)
- KCNMB2 (potassium calcium-activated channel subfamily M regulatory beta subunit 2)
- KCNMB3 (potassium calcium-activated channel subfamily M regulatory beta subunit 3)
- KCNMB4 (potassium calcium-activated channel subfamily M regulatory beta subunit 4)
- KCNN1 (potassium calcium-activated channel subfamily N member 1)
- KCNN2 (potassium calcium-activated channel subfamily N member 2)
- KCNN3 (potassium calcium-activated channel subfamily N member 3)
- KCNN4 (potassium calcium-activated channel subfamily N member 4)
